# GO0048535 lymph node development

Organism: Mus musculus
Source: miEAA, miRWalk GO mature

microRNAs (7):
- mmu-miR-122-5p
- mmu-miR-181a-5p
- mmu-miR-206-3p
- mmu-miR-340-5p
- mmu-miR-362-5p
- mmu-miR-541-5p
- mmu-miR-758-3p
